Relations of Homo sapiens TNNI1 in curated interaction databases, through Pathway Commons

TNNI1 interacts with ACTA1 (HPRD) [PMID 9724539]; ACTN2 (BioGRID) [PMID 26344197]; AGRN (BioGRID) [PMID 29872149]; ANKRD11 (IntAct/BioGRID) [PMID 32296183]; ARMC7 (IntAct/BioGRID) [PMID 32296183]; C2orf68 (IntAct/BioGRID) [PMID 32296183]; CABP2 (IntAct/BioGRID) [PMID 32296183]; CABP5 (IntAct/BioGRID) [PMID 32296183]; CCDC102B (IntAct/BioGRID) [PMID 32296183]; CCDC57 (IntAct/BioGRID) [PMID 32296183]; CCDC85B (IntAct/BioGRID/HPRD) [PMID 16189514]; CDCA7L (IntAct/BioGRID) [PMID 32296183]; CEP19 (IntAct/BioGRID) [PMID 32296183]; CETN3 (IntAct/BioGRID) [PMID 32296183]; CTNNA3 (IntAct/BioGRID) [PMID 32296183]; DCAF11 (IntAct/BioGRID) [PMID 32296183]; EAF1 (IntAct/BioGRID) [PMID 32296183]; EFCAB2 (IntAct/BioGRID) [PMID 32296183]; EIF1AD (IntAct/BioGRID) [PMID 32296183]; EIF3B (BioGRID) [PMID 32296183]; ENKD1 (IntAct/BioGRID) [PMID 32296183]; ESRRG (IntAct/BioGRID) [PMID 32296183]; KIFC3 (IntAct/BioGRID) [PMID 32296183]; L3MBTL2 (IntAct/BioGRID) [PMID 32296183]; MBD3 (IntAct/BioGRID) [PMID 32296183].
TNNI1 interacts with MCRS1 (IntAct/BioGRID) [PMID 32296183]; MDFI (IntAct/BioGRID) [PMID 25416956]; MFAP1 (IntAct) [PMID 32296183]; MNS1 (IntAct/BioGRID) [PMID 32296183]; MTUS2 (IntAct/BioGRID) [PMID 32296183]; MYH3 (BioGRID) [PMID 26344197]; MYH6 (BioGRID) [PMID 26344197]; MYH7 (BioGRID) [PMID 26344197]; PCNA (IntAct) [PMID 26030842]; PIH1D2 (IntAct/BioGRID) [PMID 32296183]; PIK3R3 (IntAct/BioGRID) [PMID 32296183]; PKD2L1 (BioGRID) [PMID 12809519]; PNMA1 (IntAct/BioGRID) [PMID 25416956, 32296183]; POLR1C (IntAct/BioGRID) [PMID 32296183]; PRKAB2 (IntAct/BioGRID) [PMID 32296183]; SAT1 (IntAct/BioGRID) [PMID 32296183]; SCNM1 (IntAct/BioGRID) [PMID 32296183]; SPANXN2 (IntAct/BioGRID) [PMID 32296183]; SYCE1L (BioGRID) [PMID 32296183]; TNNC1 (IntAct/BioGRID/HPRD) [PMID 12044157, 15542288, 18092822, 21988832, 32296183]; TNNT1 (IntAct/BioGRID/HPRD) [PMID 8987992, 32296183]; TNNT2 (IntAct/BioGRID) [PMID 15542288, 32296183]; TPM1 (BioGRID) [PMID 26344197]; TPM2 (BioGRID) [PMID 26344197]; TPM3 (IntAct/BioGRID) [PMID 32296183].
TNNI1 interacts with TRIM41 (IntAct/BioGRID) [PMID 32296183]; TRIM55 (BioGRID) [PMID 18157088]; TRIM63 (BioGRID) [PMID 18157088, 19240029]; USP20 (BioGRID) [PMID 32296183]; ZNF76 (IntAct/BioGRID) [PMID 32296183].